Organism: Homo sapiens
Source: DSigDB
Evidence: ChEMBL activity

Targets (12):
- FFAR1 (free fatty acid receptor 1)
- MAPT (microtubule associated protein tau): Potency 28183.8 nM
- ALOX15 (arachidonate 15-lipoxygenase): Potency 125.9 nM
- TDP1 (tyrosyl-DNA phosphodiesterase 1): Potency 5011.9 nM
- ALOX15B (arachidonate 15-lipoxygenase type B): Potency 14125.4 nM
- ALDH1A1 (aldehyde dehydrogenase 1 family member A1): Potency 3548.1 nM; Potency 10000.0 nM; Potency 22387.2 nM
- ATG4B (autophagy related 4B cysteine peptidase): IC50 15300.0 nM
- CYP3A4 (cytochrome P450 family 3 subfamily A member 4): Potency 15848.9 nM
- EHMT2 (euchromatic histone lysine methyltransferase 2): Potency 17782.8 nM
- RECQL (RecQ like helicase): Potency 1778.3 nM
- KAT2A (lysine acetyltransferase 2A): Potency 10000.0 nM
- HSD17B10 (hydroxysteroid 17-beta dehydrogenase 10): Potency 12589.3 nM

Compound: linolenic acid
